GO term: ascending aorta morphogenesis
Species: Sus scrofa
Database: Gene Ontology annotations
Description: The process in which the anatomical structures of the ascending aorta are generated and organized. The ascending aorta is the portion of the aorta in a two-pass circulatory system that lies between the heart and the arch of aorta. In a two-pass circulatory system blood passes twice through the heart to supply the body once.
Identifier: GO:0035910
Parent terms: is a anatomical structure morphogenesis; part of ascending aorta development; part of aorta morphogenesis
Aspect: biological process
Evidence codes: IEA electronic annotation

Genes annotated directly (3):
- HES1 (hes family bHLH transcription factor 1): involved in, IEA
- HEY2 (hes related family bHLH transcription factor with YRPW motif 2): involved in, IEA
- SOX4 (SRY-box transcription factor 4): involved in, IEA
